short stature, facial dysmorphism, and skeletal anomalies with or without cardiac anomalies 2
Rattus norvegicus, Alliance of Genome Resources disease annotations

A syndrome characterized by reduced growth, thin and short long bones, distinctive facial dysmorphism, dental and skeletal abnormalities, and absence of developmental delay or intellectual disability that has material basis in homozygous or compound heterozygous mutation in the SCUBE3 gene on chromosome 6p21.31.

Identifier: DOID:0112358
Synonyms: SSFSC2
Parent terms: is a autosomal recessive disease; is a Short Stature, Facial Dysmorphism, and Skeletal Anomalies with or without Cardiac Anomalies
Evidence codes: IEA electronic annotation

Associated genes (1):
- Scube3 (signal peptide, CUB domain and EGF like domain containing 3): implicated via orthology, IEA based on SCUBE3 (Hsa)
